Organism: Homo sapiens
Source: Enrichr library GeDiPNet 2023
Set type: genes associated with a disease
Resource: http://gedipnet.bicnirrh.res.in/

Genes (50):
- ABCB1 (ATP binding cassette subfamily B member 1)
- ATM (ATM serine/threonine kinase)
- ATP7B (ATPase copper transporting beta)
- AURKA (aurora kinase A)
- AXL (AXL receptor tyrosine kinase)
- BAP1 (BRCA1 associated deubiquitinase 1)
- BCOR (BCL6 corepressor)
- BRAF (B-Raf proto-oncogene, serine/threonine kinase)
- BRCA2 (BRCA2 DNA repair associated)
- CCND1 (cyclin D1)
- CDKN1B (cyclin dependent kinase inhibitor 1B)
- CYP1A1 (cytochrome P450 family 1 subfamily A member 1)
- DNM3 (dynamin 3)
- EIF4EBP1 (eukaryotic translation initiation factor 4E binding protein 1)
- ESCO2 (establishment of sister chromatid cohesion N-acetyltransferase 2)
- FH (fumarate hydratase)
- FIGNL1 (fidgetin like 1)
- FLCN (folliculin)
- GSTT1 (glutathione S-transferase theta 1)
- HAMP (hepcidin antimicrobial peptide)
- HLTF (helicase like transcription factor)
- HPGDS (hematopoietic prostaglandin D synthase)
- IL2 (interleukin 2)
- IL32 (interleukin 32)
- KLLN (killin, p53 regulated DNA replication inhibitor)
- KYAT1 (kynurenine aminotransferase 1)
- LMNA (lamin A/C)
- MAPK1 (mitogen-activated protein kinase 1)
- MAPK3 (mitogen-activated protein kinase 3)
- MLH1 (mutL homolog 1)
- MSH2 (mutS homolog 2)
- MSH6 (mutS homolog 6)
- NDRG1 (N-myc downstream regulated 1)
- NF2 (NF2, moesin-ezrin-radixin like (MERLIN) tumor suppressor)
- PMS2 (PMS1 homolog 2, mismatch repair system component)
- PTGS2 (prostaglandin-endoperoxide synthase 2)
- RAF1 (Raf-1 proto-oncogene, serine/threonine kinase)
- RANBP1 (RAN binding protein 1)
- RASSF5 (Ras association domain family member 5)
- SLC5A5 (solute carrier family 5 member 5)
- SOD2 (superoxide dismutase 2)
- STK11 (serine/threonine kinase 11)
- TNFRSF9 (TNF receptor superfamily member 9)
- TNFSF10 (TNF superfamily member 10)
- TPH1 (tryptophan hydroxylase 1)
- TPT1 (tumor protein, translationally-controlled 1)
- TSC2 (TSC complex subunit 2)
- UBE2T (ubiquitin conjugating enzyme E2 T)
- VHL (von Hippel-Lindau tumor suppressor)
- WRN (WRN RecQ like helicase)

Set: Kidney Neoplasm
